Dengue virus 2 Jamaica/1409/1983: curated Gene Ontology annotations
Source: UniProt-GOA
Evidence codes: ISS sequence or structural similarity

extracellular region (cellular component, GO:0005576)
- P07564 (Genome polyprotein): located in, ISS

host cell cytoplasm (cellular component, GO:0030430)
- P07564: located in, ISS

host cell endoplasmic reticulum membrane (cellular component, GO:0044167)
- P07564: located in, ISS

host cell mitochondrion (cellular component, GO:0033650)
- P07564: located in, ISS

host cell nucleus (cellular component, GO:0042025)
- P07564: located in, ISS

virion membrane (cellular component, GO:0055036)
- P07564: located in, ISS

symbiont-mediated activation of host autophagy (biological process, GO:0039520)
- P07564: involved in, ISS
